microRNA set: GO0006398 histone mrna 3 end processing
Species: Mus musculus
Database: miEAA, miRWalk GO mature

microRNAs (1):
- mmu-miR-26a-5p
